IL1B Expression Targets -> Nociception
Homo sapiens, Enrichr library Elsevier Pathway Collection

Set type: genes taking part in a curated pathway
Resource: http://www.transgene.ru/disease-pathways/

Genes (47):
- TNF (tumor necrosis factor)
- TAC1 (tachykinin precursor 1)
- TNFRSF11B (TNF receptor superfamily member 11b)
- MAP3K1 (mitogen-activated protein kinase kinase kinase 1)
- CXCL8 (C-X-C motif chemokine ligand 8)
- RAC1 (Rac family small GTPase 1)
- MYD88 (MYD88 innate immune signal transduction adaptor)
- EDN1 (endothelin 1)
- FGF2 (fibroblast growth factor 2)
- NGF (nerve growth factor)
- MAPK14 (mitogen-activated protein kinase 14)
- IL1RN (interleukin 1 receptor antagonist)
- MAP2K6 (mitogen-activated protein kinase kinase 6)
- IL2 (interleukin 2)
- MAPK1 (mitogen-activated protein kinase 1)
- MAP2K3 (mitogen-activated protein kinase kinase 3)
- IL1R1 (interleukin 1 receptor type 1)
- MAP3K5 (mitogen-activated protein kinase kinase kinase 5)
- CCL2 (C-C motif chemokine ligand 2)
- VEGFA (vascular endothelial growth factor A)
- MAP2K1 (mitogen-activated protein kinase kinase 1)
- ICAM1 (intercellular adhesion molecule 1)
- MAPK3 (mitogen-activated protein kinase 3)
- NFKBIA (NFKB inhibitor alpha)
- CD40LG (CD40 ligand)
- HIF1A (hypoxia inducible factor 1 subunit alpha)
- IRAK4 (interleukin 1 receptor associated kinase 4)
- PLAU (plasminogen activator, urokinase)
- MAP3K7 (mitogen-activated protein kinase kinase kinase 7)
- IL1B (interleukin 1 beta)
- IL6 (interleukin 6)
- IL1RAP (interleukin 1 receptor accessory protein)
- IRAK1 (interleukin 1 receptor associated kinase 1)
- CSF3 (colony stimulating factor 3)
- PTHLH (parathyroid hormone like hormone)
- CEBPB (CCAAT enhancer binding protein beta)
- MAP2K2 (mitogen-activated protein kinase kinase 2)
- POMC (proopiomelanocortin)
- TRAF6 (TNF receptor associated factor 6)
- PTGS2 (prostaglandin-endoperoxide synthase 2)
- OPRM1 (opioid receptor mu 1)
- EGR1 (early growth response 1)
- FOS (Fos proto-oncogene, AP-1 transcription factor subunit)
- JUN (Jun proto-oncogene, AP-1 transcription factor subunit)
- IL15 (interleukin 15)
- SP1 (Sp1 transcription factor)
- CX3CL1 (C-X3-C motif chemokine ligand 1)
